Organism: Mus musculus
Source: singleCellBase
Tissue: Testicle

Markers, PMID 29695820 (4):
Hspa1l, Prm1, Tnp1, Tnp2

Cell type: Condensing spermatids, Testicle
Papers: Characterization of germ cell differentiation in the male Mouse through single-cell RNA sequencing
